Organism: Homo sapiens
Source: miEAA, NPInter mature

microRNAs (15):
hsa-miR-1206 hsa-miR-3171 hsa-miR-1265 hsa-miR-590-3p hsa-miR-29a-3p hsa-miR-664a-3p hsa-miR-223-3p hsa-miR-15b-3p hsa-miR-96-3p hsa-miR-302c-3p hsa-miR-3143 hsa-miR-576-3p hsa-miR-875-3p hsa-miR-596 hsa-miR-1290

microRNA set: SLC35E2
